Organism: Homo sapiens
Source: TransmiR v3, ChIP-seq

Level 1: binding at a predicted promoter (4):
- hsa-mir-3648-2
- hsa-mir-10396a
- hsa-mir-5188
- hsa-mir-12136

Level 2: binding at a promoter supported by high-throughput data (1):
hsa-mir-4485

Transcription factor: MPHOSPH8 (M-phase phosphoprotein 8)
